# primary ciliary dyskinesia 43

Organism: Mus musculus
Source: Alliance of Genome Resources disease annotations
Evidence codes: IEA electronic annotation; TAS traceable author statement

A primary ciliary dyskinesia characterized by reduced generation of multiple motile cilia, onset of respiratory insufficiency soon after birth, recurrent upper and lower respiratory infections,variable infertility, and laterality defects in about half of patients that has material basis in heterozygous mutation in FOXJ1 on chromosome 17q25.1.

Associated genes (1):
- Foxj1 (forkhead box J1): implicated, TAS (Foxj1<tm1Slb>) PMID:10873152; TAS (Foxj1<tm1Bph>) PMID:9739041 | implicated via orthology, IEA based on FOXJ1 (Hsa)

Identifier: DOID:0111856
Synonyms: CILD43; FOXJ1-RELATED DISORDER; primary ciliary dyskinesia 43 with or without situs inversus
Parent terms: is a autosomal dominant disease; is a primary ciliary dyskinesia
